Organism: Homo sapiens
Source: miEAA, miRTarBase mature

microRNAs (41):
hsa-miR-4678, hsa-miR-488-3p, hsa-miR-5692a, hsa-let-7e-3p, hsa-miR-600, hsa-miR-6741-3p, hsa-miR-26b-5p, hsa-miR-6792-5p, hsa-miR-4455, hsa-miR-3177-5p, hsa-miR-514a-3p, hsa-miR-676-5p, hsa-miR-1297, hsa-miR-7151-3p, hsa-miR-16-5p, hsa-miR-95-5p, hsa-miR-6507-5p, hsa-miR-375-3p, hsa-miR-30c-5p, hsa-miR-4760-3p, hsa-miR-192-5p, hsa-miR-4503, hsa-miR-642b-3p, hsa-miR-15b-5p, hsa-miR-186-5p,
hsa-let-7a-2-3p, hsa-miR-4272, hsa-miR-552-3p, hsa-let-7g-3p, hsa-miR-19b-3p, hsa-miR-26a-5p, hsa-miR-331-5p, hsa-miR-1322, hsa-miR-4465, hsa-miR-19a-3p, hsa-miR-514b-3p, hsa-miR-6515-3p, hsa-miR-92a-3p, hsa-miR-4775, hsa-miR-218-5p, hsa-miR-642a-3p

microRNA set: AGPAT5
